protein insertion into mitochondrial membrane involved in apoptotic signaling pathway (GO:0001844)
Homo sapiens, miEAA, GO Annotations indirect mature

microRNAs (33):
- hsa-miR-3662
- hsa-miR-1252-3p
- hsa-miR-32-5p
- hsa-miR-224-3p
- hsa-miR-21-5p
- hsa-miR-885-3p
- hsa-miR-3121-3p
- hsa-miR-25-3p
- hsa-miR-219b-3p
- hsa-miR-548au-3p
- hsa-miR-34c-5p
- hsa-miR-4280
- hsa-miR-363-3p
- hsa-miR-192-5p
- hsa-miR-367-3p
- hsa-miR-4251
- hsa-miR-449a
- hsa-miR-1228-3p
- hsa-miR-125b-2-3p
- hsa-miR-6499-3p
- hsa-miR-215-5p
- hsa-miR-92b-3p
- hsa-miR-580-3p
- hsa-miR-7150
- hsa-miR-92a-3p
- hsa-miR-4694-3p
- hsa-miR-890
- hsa-miR-5197-5p
- hsa-miR-4457
- hsa-miR-522-3p
- hsa-miR-4424
- hsa-miR-449b-5p
- hsa-miR-34a-5p
